Pathway: Cytosolic tRNA aminoacylation
Species: Rattus norvegicus
Database: Reactome, Enrichment Map gene sets
Identifier: R-RNO-379716.1
Note: members projected from human orthologs

Genes (1):
- Ppa1 (inorganic pyrophosphatase 1)
